GW567148X
Homo sapiens, Probes & Drugs

Targets (40):
- JAK2 (Janus kinase 2): inhibitor; biochemical pActivity 6.92
- EPHB2 (EPH receptor B2): inhibitor; biochemical pActivity 6.21
- LCK (LCK proto-oncogene, Src family tyrosine kinase): inhibitor; biochemical pActivity 6.46
- GAK (cyclin G associated kinase): inhibitor; biochemical pActivity 6.21
- GSK3B (glycogen synthase kinase 3 beta): inhibitor; biochemical pActivity 5.89
- TNK2 (tyrosine kinase non receptor 2): inhibitor; biochemical pActivity 6.41
- EPHB1 (EPH receptor B1): inhibitor; biochemical pActivity 6.01
- ABL1 (ABL proto-oncogene 1, non-receptor tyrosine kinase): inhibitor; biochemical pActivity 6.32
- RIPK2 (receptor interacting serine/threonine kinase 2): inhibitor; biochemical pActivity 7.24
- EPHA1 (EPH receptor A1): inhibitor; biochemical pActivity 6.24
- AURKB (aurora kinase B): inhibitor; biochemical pActivity 5.92
- RIPK3 (receptor interacting serine/threonine kinase 3): inhibitor; biochemical pActivity 6.17
- TNK1 (tyrosine kinase non receptor 1): inhibitor; biochemical pActivity 6.5
- MAP2K5 (mitogen-activated protein kinase kinase 5): inhibitor; biochemical pActivity 7.29
- EPHA5 (EPH receptor A5): inhibitor; biochemical pActivity 6.04
- CLK1 (CDC like kinase 1): inhibitor; biochemical pActivity 5.81
- EPHB4 (EPH receptor B4): inhibitor; biochemical pActivity 6.29
- HCK (HCK proto-oncogene, Src family tyrosine kinase): inhibitor; biochemical pActivity 7.51
- SRC (SRC proto-oncogene, non-receptor tyrosine kinase): inhibitor; biochemical pActivity 6.53
- PTK2B (protein tyrosine kinase 2 beta): inhibitor; biochemical pActivity 6.08
- FLT3 (fms related receptor tyrosine kinase 3): inhibitor; biochemical pActivity 6.36
- FER (FER tyrosine kinase): inhibitor; biochemical pActivity 6.25
- PRKAA1 (protein kinase AMP-activated catalytic subunit alpha 1): inhibitor; biochemical pActivity 5.86
- FRK (fyn related Src family tyrosine kinase): inhibitor; biochemical pActivity 6.07
- ABL2 (ABL proto-oncogene 2, non-receptor tyrosine kinase): inhibitor; biochemical pActivity 6.15
- LYN (LYN proto-oncogene, Src family tyrosine kinase): inhibitor; biochemical pActivity 6.3
- CDK7 (cyclin dependent kinase 7): inhibitor; biochemical pActivity 6.24
- EPHA4 (EPH receptor A4): inhibitor; biochemical pActivity 6.08
- RPS6KA6 (ribosomal protein S6 kinase A6): inhibitor; biochemical pActivity 6.07
- EPHB6 (EPH receptor B6): inhibitor; biochemical pActivity 5.71
- ERCC2 (ERCC excision repair 2, TFIIH core complex helicase subunit): inhibitor; biochemical pActivity 6.27
- PTK2 (protein tyrosine kinase 2): inhibitor; biochemical pActivity 6.07
- BCR (BCR activator of RhoGEF and GTPase): inhibitor; biochemical pActivity 6.17
- PKN3 (protein kinase N3): inhibitor; biochemical pActivity 5.76
- PTK6 (protein tyrosine kinase 6): inhibitor; biochemical pActivity 6.87
- GSK3A (glycogen synthase kinase 3 alpha): inhibitor; biochemical pActivity 6.13
- FYN (FYN proto-oncogene, Src family tyrosine kinase): inhibitor; biochemical pActivity 6.41
- PLK4 (polo like kinase 4): inhibitor; biochemical pActivity 5.86
- CSK (C-terminal Src kinase): inhibitor; biochemical pActivity 5.75
- YES1 (YES proto-oncogene 1, Src family tyrosine kinase): inhibitor; biochemical pActivity 7.01
